Organism: Homo sapiens
Source: miEAA, NPInter mature

microRNAs (53):
hsa-miR-106a-3p, hsa-miR-106b-3p, hsa-miR-130a-3p, hsa-miR-130b-3p, hsa-miR-142-3p, hsa-miR-151a-3p, hsa-miR-155-3p, hsa-miR-199a-5p, hsa-miR-199b-5p, hsa-miR-20b-3p, hsa-miR-217-5p, hsa-miR-219a-5p, hsa-miR-29a-5p, hsa-miR-29b-2-5p, hsa-miR-301a-3p, hsa-miR-301b-3p, hsa-miR-302a-3p, hsa-miR-302b-3p, hsa-miR-302d-3p, hsa-miR-302e, hsa-miR-3129-5p, hsa-miR-3529-5p, hsa-miR-363-5p, hsa-miR-3666, hsa-miR-367-3p,
hsa-miR-369-3p, hsa-miR-372-3p, hsa-miR-373-3p, hsa-miR-375-3p, hsa-miR-384, hsa-miR-410-3p, hsa-miR-425-5p, hsa-miR-4295, hsa-miR-452-3p, hsa-miR-454-3p, hsa-miR-4676-3p, hsa-miR-4735-5p, hsa-miR-4782-5p, hsa-miR-485-3p, hsa-miR-488-3p, hsa-miR-519d-3p, hsa-miR-520a-5p, hsa-miR-520b-3p, hsa-miR-520c-3p, hsa-miR-520d-5p, hsa-miR-520e-3p, hsa-miR-520f-3p, hsa-miR-526b-3p, hsa-miR-5590-3p, hsa-miR-582-3p,
hsa-miR-655-3p, hsa-miR-892c-3p, hsa-miR-93-3p

microRNA set: ASAP2
